Transcription factor: Su(Tpl) (Suppressor of Triplolethal)
Species: Drosophila melanogaster
Database: TransmiR v3, ChIP-seq

Level 1: binding at a predicted promoter (90):
- dme-bantam
- dme-let-7
- dme-mir-10
- dme-mir-100
- dme-mir-1001
- dme-mir-1003
- dme-mir-1009
- dme-mir-1012
- dme-mir-1013
- dme-mir-1015
- dme-mir-10404
- dme-mir-11
- dme-mir-11182
- dme-mir-125
- dme-mir-13b-2
- dme-mir-190
- dme-mir-2279
- dme-mir-2282
- dme-mir-2283
- dme-mir-2489
- dme-mir-2493
- dme-mir-2494
- dme-mir-2500
- dme-mir-2501
- dme-mir-277
- dme-mir-279
- dme-mir-281-1
- dme-mir-281-2
- dme-mir-2a-1
- dme-mir-2a-2
- dme-mir-2b-1
- dme-mir-2b-2
- dme-mir-303
- dme-mir-306
- dme-mir-308
- dme-mir-315
- dme-mir-317
- dme-mir-33
- dme-mir-34
- dme-mir-3641
- dme-mir-3643
- dme-mir-3644
- dme-mir-3645
- dme-mir-4913
- dme-mir-4918
- dme-mir-4940
- dme-mir-4942
- dme-mir-4943
- dme-mir-4944
- dme-mir-4948
- dme-mir-4949
- dme-mir-4953
- dme-mir-4955
- dme-mir-4956
- dme-mir-4957
- dme-mir-4958
- dme-mir-4960
- dme-mir-4962
- dme-mir-4967
- dme-mir-4968
- dme-mir-4969
- dme-mir-4971
- dme-mir-4972
- dme-mir-4974
- dme-mir-4977
- dme-mir-4978
- dme-mir-4980
- dme-mir-4981
- dme-mir-4984
- dme-mir-4985
- dme-mir-79
- dme-mir-8
- dme-mir-9371
- dme-mir-9374
- dme-mir-9377
- dme-mir-9379
- dme-mir-9380
- dme-mir-9381
- dme-mir-9384
- dme-mir-9388
- dme-mir-965
- dme-mir-966
- dme-mir-967
- dme-mir-982
- dme-mir-995
- dme-mir-996
- dme-mir-998
- dme-mir-999
- dme-mir-9b
- dme-mir-9c
